# amine N-methyltransferase activity

Organism: Xenopus laevis
Source: Gene Ontology annotations
Aspect: molecular function
Evidence codes: IEA electronic annotation

Catalysis of the reaction: S-adenosyl-L-methionine + an amine = S-adenosyl-L-homocysteine + a methylated amine. Acts on primary, secondary and tertiary amines.

Genes annotated directly (1):
- inmt.L (indolethylamine N-methyltransferase L homeolog): enables, IEA

Identifier: GO:0030748
Parent terms: is a S-adenosylmethionine-dependent methyltransferase activity
